Oecomys bicolor: curated Gene Ontology annotations
Source: UniProt-GOA
Evidence codes: ISS sequence or structural similarity

mitochondrial inner membrane (cellular component, GO:0005743)
- MT-CYB (Cytochrome b): located in, ISS
